# GDC-0927

Organism: Homo sapiens
Source: Probes & Drugs

Targets (5):
- CYP2C8 (cytochrome P450 family 2 subfamily C member 8): biochemical pActivity 5.52
- SLC6A3 (solute carrier family 6 member 3): biochemical pActivity 6.41
- KCNH2 (potassium voltage-gated channel subfamily H member 2): biochemical pActivity 5.34
- CYP2C9 (cytochrome P450 family 2 subfamily C member 9): biochemical pActivity 5.5
- ESR1 (estrogen receptor 1): biochemical pActivity 10.15; cellular pActivity 10.0
